Organism: Mus musculus
Source: MSigDB 2026.2.Mm, Mammalian Phenotype Ontology

Members (6):
Vcl Brca1 Mxra7 Coro2b Zyx Coro7

Set: MP_INCREASED_FIBROBLAST_ADHESION
increased ability of a fibroblast to adhere to another cell or to a non-cellular component of the environment
Exact source: MP:0014699
